Torkinib
Homo sapiens, Probes & Drugs

Targets (212):
- AAK1: biochemical pActivity 5.8
- ABL1 (ABL proto-oncogene 1, non-receptor tyrosine kinase): biochemical pActivity 6.87
- ABL2: biochemical pActivity 5.92
- ACVR1: biochemical pActivity 8.4
- ACVR1B: biochemical pActivity 7.24
- ACVR2A: biochemical pActivity 7.75
- ACVR2B: biochemical pActivity 8.12
- ACVRL1: biochemical pActivity 8.54
- AKT3 (AKT serine/threonine kinase 3): biochemical pActivity 5.58
- ALK: biochemical pActivity 5.96
- ANKK1: biochemical pActivity 5.58
- AXL: biochemical pActivity 5.92
- BLK: biochemical pActivity 6.62
- BMP2K: biochemical pActivity 5.22
- BMPR1A (bone morphogenetic protein receptor type 1A): biochemical pActivity 7.19
- BMPR1B: biochemical pActivity 8.68
- BMPR2: biochemical pActivity 7.05
- BMX: biochemical pActivity 6.17
- BRAF: biochemical pActivity 5.93
- BRD4 (bromodomain containing 4): biochemical pActivity 5.77
- BRSK1: biochemical pActivity 7.85
- BRSK2 (BR serine/threonine kinase 2): biochemical pActivity 7.38
- BTK (Bruton tyrosine kinase): biochemical pActivity 5.5
- CAMK1D: biochemical pActivity 5.82
- CAMK2A: biochemical pActivity 5.25
- CAMKK2: biochemical pActivity 5.42
- CASK (calcium/calmodulin dependent serine protein kinase): biochemical pActivity 5.8
- CDK19: biochemical pActivity 5.6
- CDK4: biochemical pActivity 5.11
- CDK7: biochemical pActivity 5.26
- CDK8: biochemical pActivity 5.2
- CDPK1: biochemical pActivity 6.31
- CHEK2: biochemical pActivity 5.54
- CLK1: biochemical pActivity 6.04
- CLK2 (CDC like kinase 2): biochemical pActivity 6.0
- CLK4: biochemical pActivity 6.1
- COQ8A: biochemical pActivity 5.5
- COQ8B: biochemical pActivity 5.46
- CSF1R: biochemical pActivity 5.48
- CSK: biochemical pActivity 5.7
- CSNK1A1: biochemical pActivity 5.7
- CSNK1A1L: biochemical pActivity 5.7
- CSNK1D: biochemical pActivity 6.5
- CSNK1E: biochemical pActivity 7.51
- CSNK1G1: biochemical pActivity 5.41
- CSNK1G2 (casein kinase 1 gamma 2): biochemical pActivity 5.52
- CSNK1G3: biochemical pActivity 5.58
- CSNK2A1: biochemical pActivity 5.92
- CSNK2A2: biochemical pActivity 6.03
- DAPK1 (death associated protein kinase 1): biochemical pActivity 7.01
- DAPK2: biochemical pActivity 7.03
- DAPK3: biochemical pActivity 7.39
- DCLK3: biochemical pActivity 6.09
- DDR1: biochemical pActivity 6.13
- DDR2: biochemical pActivity 5.21
- DMPK: biochemical pActivity 6.85
- DSTYK: biochemical pActivity 6.29
- DYRK1A: biochemical pActivity 5.64
- DYRK2: biochemical pActivity 7.23
- EGFR: biochemical pActivity 5.85
- EIF2AK2: biochemical pActivity 5.66
- EPHA1: biochemical pActivity 7.0
- EPHA2: biochemical pActivity 6.21
- EPHA3: biochemical pActivity 6.41
- EPHA4: biochemical pActivity 6.01
- EPHA5: biochemical pActivity 5.51
- EPHA6: biochemical pActivity 6.68
- EPHA8: biochemical pActivity 6.6
- EPHB1: biochemical pActivity 5.72
- EPHB2 (EPH receptor B2): biochemical pActivity 6.25
- EPHB4: biochemical pActivity 5.47
- EPHB6: biochemical pActivity 5.05
- ERBB2: biochemical pActivity 5.54
- ERBB3: biochemical pActivity 6.92
- FGFR1: biochemical pActivity 6.24
- FGFR2: biochemical pActivity 6.68
- FGFR3: biochemical pActivity 6.14
- FGFR4: biochemical pActivity 5.96
- FGR: biochemical pActivity 6.8
- FLT1: biochemical pActivity 5.92
- FLT3: biochemical pActivity 5.85
- FLT4: biochemical pActivity 6.62
- FRK: biochemical pActivity 6.24
- FYN: biochemical pActivity 6.52
- GAK: biochemical pActivity 6.5
- GRK1: biochemical pActivity 6.03
- GRK7: biochemical pActivity 5.85
- HCK: biochemical pActivity 6.32
- HIPK1: biochemical pActivity 6.52
- HIPK2: biochemical pActivity 6.46
- HIPK3: biochemical pActivity 6.89
- HIPK4: biochemical pActivity 5.66
- IRAK1: biochemical pActivity 5.43
- IRAK3: biochemical pActivity 6.0
- IRAK4: biochemical pActivity 5.37
- JAK1: biochemical pActivity 5.98
- JAK2: biochemical pActivity 7.96
- JAK3: biochemical pActivity 7.07
- KDR: biochemical pActivity 5.87
- KIT: biochemical pActivity 6.44
- LATS2 (large tumor suppressor kinase 2): biochemical pActivity 5.4
- LCK: biochemical pActivity 6.7
- LRRK2: biochemical pActivity 6.15
- LTK: biochemical pActivity 5.85
- LYN: biochemical pActivity 6.25
- MAP2K1: biochemical pActivity 7.29
- MAP2K2 (mitogen-activated protein kinase kinase 2): biochemical pActivity 6.68
- MAP2K3: biochemical pActivity 7.04
- MAP2K4 (mitogen-activated protein kinase kinase 4): biochemical pActivity 6.09
- MAP2K5: biochemical pActivity 8.14
- MAP3K1: biochemical pActivity 5.6
- MAP3K19: biochemical pActivity 8.29
- MAP3K2: biochemical pActivity 6.06
- MAP3K20: biochemical pActivity 5.75
- MAP3K3: biochemical pActivity 6.19
- MAP3K7: biochemical pActivity 5.8
- MAP3K9: biochemical pActivity 5.54
- MAP4K1: biochemical pActivity 5.68
- MAP4K2: biochemical pActivity 7.0
- MAP4K4: biochemical pActivity 5.89
- MAPKAP1: biochemical pActivity 7.17
- MARK2: biochemical pActivity 5.21
- MELK: biochemical pActivity 6.77
- MERTK: biochemical pActivity 5.33
- MINK1: biochemical pActivity 6.75
- MKNK1: biochemical pActivity 5.17
- MKNK2: biochemical pActivity 6.09
- MLST8: biochemical pActivity 7.17
- MTOR: inhibitor; biochemical pActivity 8.1; cellular pActivity 6.62
- MYLK: biochemical pActivity 6.48
- MYLK3: biochemical pActivity 6.44
- MYO3A: biochemical pActivity 6.08
- MYO3B: biochemical pActivity 5.68
- NLK: biochemical pActivity 6.32
- NTRK1: biochemical pActivity 5.07
- NTRK2: biochemical pActivity 5.55
- NUAK2: biochemical pActivity 5.44
- PAK2: biochemical pActivity 5.5
- PAK4: biochemical pActivity 6.0
- PAK5: biochemical pActivity 6.28
- PAK6: biochemical pActivity 5.96
- PASK: inhibitor
- PDGFRA: biochemical pActivity 6.66
- PDGFRB: biochemical pActivity 7.11
- PHKG2: biochemical pActivity 6.12
- PI4KB: biochemical pActivity 6.03
- PIK3C2B: biochemical pActivity 6.66
- PIK3C2G: biochemical pActivity 6.82
- PIK3CA: biochemical pActivity 6.67
- PIK3CB: biochemical pActivity 6.29
- PIK3CD: biochemical pActivity 7.26
- PIK3CG: biochemical pActivity 6.64
- PIM1: biochemical pActivity 5.82
- PIM2: biochemical pActivity 6.62
- PIM3: biochemical pActivity 5.52
- PIP4K2C: biochemical pActivity 6.11
- PIP5K1C: biochemical pActivity 7.75
- PKNB: biochemical pActivity 5.54
- PLK2: biochemical pActivity 5.85
- PLK3: biochemical pActivity 5.6
- PLK4: biochemical pActivity 7.16
- PRKACA: biochemical pActivity 5.43
- PRKCE: biochemical pActivity 8.05
- PRKCH (protein kinase C eta): biochemical pActivity 6.09
- PRKDC: biochemical pActivity 6.39
- PRKG2: biochemical pActivity 6.28
- PTK6 (protein tyrosine kinase 6): biochemical pActivity 6.0
- RET: biochemical pActivity 7.4
- RICTOR: biochemical pActivity 7.17
- RIOK2: biochemical pActivity 5.04
- RIPK2: biochemical pActivity 7.11
- RIPK4: biochemical pActivity 6.54
- ROS1: biochemical pActivity 5.92
- RPS6KA1: biochemical pActivity 5.68
- RPS6KA3: biochemical pActivity 6.7
- RPS6KA4: biochemical pActivity 7.19
- RPS6KA5: biochemical pActivity 5.82
- RPS6KA6: biochemical pActivity 5.68
- RPS6KB1: biochemical pActivity 5.32
- RPTOR: biochemical pActivity 7.81; cellular pActivity 6.99
- SIK1: biochemical pActivity 6.5
- SIK2: biochemical pActivity 6.28
- SIK3: biochemical pActivity 5.54
- SLK: biochemical pActivity 7.08
- SRC: biochemical pActivity 6.26
- STK10: biochemical pActivity 7.11
- STK16: biochemical pActivity 5.4
- STK17B: biochemical pActivity 5.5
- STK26 (serine/threonine kinase 26): biochemical pActivity 5.43
- STK3: biochemical pActivity 5.58
- STK32A: biochemical pActivity 6.16
- STK32B: biochemical pActivity 5.85
- STK33: biochemical pActivity 5.35
- STK35: biochemical pActivity 6.3
- TAOK1: biochemical pActivity 6.89
- TAOK2: biochemical pActivity 6.41
- TAOK3: biochemical pActivity 6.31
- TEK (TEK receptor tyrosine kinase): biochemical pActivity 5.66
- TESK1 (testis associated actin remodelling kinase 1): biochemical pActivity 6.52
- TGFBR1: biochemical pActivity 7.0
- TGFBR2 (transforming growth factor beta receptor 2): biochemical pActivity 6.6
- TNIK: biochemical pActivity 6.57
- TNK1: biochemical pActivity 5.92
- TNK2: biochemical pActivity 5.02
- TNNI3K (TNNI3 interacting kinase): biochemical pActivity 6.06
- TTK: biochemical pActivity 6.2
- TXK: biochemical pActivity 6.48
- TYK2: biochemical pActivity 6.01
- ULK2: biochemical pActivity 5.31
- ULK3: biochemical pActivity 5.0
- YCK2: biochemical pActivity 6.0
- YES1: biochemical pActivity 6.8
